Set: fos
Organism: Homo sapiens
Source: Harmonizome dataset GeneRIF Biological Term Annotations
Set type: biological term
Association: gene-biological term associations from literature-supported statements describing functions of genes
Measurement: association by literature curation
FBJ murine osteosarcoma viral oncogene homolog. The Fos gene family consists of 4 members: FOS, FOSB, FOSL1, and FOSL2. These genes encode leucine zipper proteins that can dimerize with proteins of the JUN family, thereby forming the transcription factor complex AP-1. As such, the FOS proteins have been implicated as regulators of cell proliferation, differentiation, and transformation. In some cases, expression of the FOS gene has also been associated with apoptotic cell death. [provided by RefSeq, Jul 2008] (NCBI Entrez Gene Database, 2353)

Genes (36):
- ADCYAP1 (adenylate cyclase activating polypeptide 1)
- AFF2 (ALF transcription elongation factor 2)
- CEBPB (CCAAT enhancer binding protein beta)
- CHEK1 (checkpoint kinase 1)
- COMT (catechol-O-methyltransferase)
- CXCL8 (C-X-C motif chemokine ligand 8)
- CXCR4 (C-X-C motif chemokine receptor 4)
- CYP1B1 (cytochrome P450 family 1 subfamily B member 1)
- CYSLTR1 (cysteinyl leukotriene receptor 1)
- DIP2A (DIP2 acetate--CoA ligase A)
- DRD4 (dopamine receptor D4)
- DRD5 (dopamine receptor D5)
- EGR1 (early growth response 1)
- ENGASE (endo-beta-N-acetylglucosaminidase)
- ESR1 (estrogen receptor 1)
- FOS (Fos proto-oncogene, AP-1 transcription factor subunit)
- FOSB (FosB proto-oncogene, AP-1 transcription factor subunit)
- FSTL1 (follistatin like 1)
- JUN (Jun proto-oncogene, AP-1 transcription factor subunit)
- MAOB (monoamine oxidase B)
- MAP4K1 (mitogen-activated protein kinase kinase kinase kinase 1)
- MAPK14 (mitogen-activated protein kinase 14)
- MECOM (MDS1 and EVI1 complex locus)
- MED23 (mediator complex subunit 23)
- MIR101-1 (microRNA 101-1)
- MIR101-2 (microRNA 101-2)
- MIR181B1 (microRNA 181b-1)
- MIR21 (microRNA 21)
- NCOA6 (nuclear receptor coactivator 6)
- NGLY1 (N-glycanase 1)
- PCBP1 (poly(rC) binding protein 1)
- PGR (progesterone receptor)
- S100A4 (S100 calcium binding protein A4)
- SRF (serum response factor)
- VIP (vasoactive intestinal peptide)
- VIPR2 (vasoactive intestinal peptide receptor 2)
